Phenotype: Parenchymal consolidation
Species: Homo sapiens
Database: Human Phenotype Ontology gene annotations
Description: Consolidation refers to an exudate or other product of disease that replaces alveolar air, rendering the lung solid (as in infective pneumonia).
Identifier: HP:0032177
Parent terms: is a Pulmonary opacity

Genes with this phenotype in their diseases (1):
- NKX2-1 (NK2 homeobox 1): brain-lung-thyroid syndrome (OMIM:610978, 4/6)
